positive regulation of DNA catabolic process
Rattus norvegicus, Gene Ontology annotations

Any process that activates or increases the frequency, rate or extent of DNA catabolic process.

Identifier: GO:1903626
Synonyms: positive regulation of DNA breakdown; positive regulation of DNA catabolism; positive regulation of DNA degradation; up regulation of DNA breakdown; up regulation of DNA catabolic process; up regulation of DNA catabolism
Parent terms: is a positive regulation of catabolic process; is a positive regulation of DNA metabolic process; is a regulation of DNA catabolic process
Regulates: positively regulates DNA catabolic process
Child terms with annotated genes: positive regulation of apoptotic DNA fragmentation (7)
Aspect: biological process
Evidence codes: IMP mutant phenotype

Genes annotated directly (1):
- Atm (ATM serine/threonine kinase): involved in, IMP PMID:27895165

Further genes annotated to more specific terms (7):
- Gata5 (GATA binding protein 5)
- Casp3 (caspase 3)
- Igfbp3 (insulin-like growth factor binding protein 3)
- Bax (BCL2 associated X, apoptosis regulator)
- Endog (endonuclease G)
- Hsf1 (heat shock transcription factor 1)
- Il6 (interleukin 6)
